# K562

Organism: Homo sapiens
Source: Harmonizome dataset CCLE Cell Line Gene Expression Profiles
Set type: cell line
Association: gene-cell line associations by differential expression of gene across cell lines
Measurement: gene expression by microarray

Human chronic myeloid leukemia in blast crisis established from the pleural effusion of a 53-year-old woman with chronic myeloid leukemia (CML) in blast crisis in 1970. (BRENDA Tissue and Enzyme Source Ontology, BTO_0000664)

High expression (782):
SPMIP3, MTHFR, TOP3B, OR51B4, OR2B6, ZNF280A, ESRRB, SCAND3, CDC45, PLCD1, FBXL13, DSCR8, SH3BGR, FBXO42, C22orf39, FAM178B, MLH1, EEF1E1, IL23A, ZNF311, PRAME, ZNF280B, C4orf33, CIZ1, KIF5A,
KMT5A, STK40, LINC01618, SSX3, LOC100506082, REDIC1, YDJC, COL18A1-AS1, CPED1, IQSEC2, CCDC116, SPATC1L, PPIL2, HIRA, NUTM1, ACSM3, GTPBP2, MVD, R3HDM4, TBPL1, AMHR2, SLC25A1, VHL, FOXH1, MAPK1,
NQO2, HRC, PRORSD1P, ASPG, ARG2, IQUB, NUP214, LGALS13, PRSS16, UBE2L3, TEX26-AS1, NFKBIL1, COQ4, H2AC8, ARV1, HDAC6, LINC00174, HBE1, CCDC71L, CSNK2A2, ELAPOR2, OR51B5, CSNK2B, LYPD4, NKIRAS2,
NSUN4, BRWD1-AS1, HOXB9, KSR1, SDF2L1, MRPL2, NTSR2, TSPYL6, EXOC3L2, CTCFL, H2BC17, GIPC3, SERPINC1, GTSF1, FHL3, YARS1, HIC2, MRPL40, PRKAB1, SIGLEC1, H1-7, NRDC, MTIF2, ABHD16A, GHITM,
ADCY10, LOC644794, LOC93622, DUSP21, PLA2G12A, PROSER3, ADAMTS14, VMA22, IKZF4, LINC00470, DTWD2, MTX2, ARL15, DEUP1, CBS, C6orf89, STXBP2, LONP1, CBLL2, OR6B1, LOC100286925, SACK1A, KRTAP8-1, ATP8B5P, LOC400655,
FAF1, KCNC3, TLR8-AS1, TDRG1, DHH, TULP2, LOC149373, LYPLAL1, PPM1F, LINC02860, DRD5, GCAT, TCAIM, CNOT10, TSEN15, SWI5, IMMP2L, H1-6, ZNF391, ICAM5, H2BC7, NOS3, GMPPA, DUSP13B, TDH,
OR10H2, SLC25A21, MAPDA, ITPKA, OGFOD2, C2CD2L, DGCR8, KIF25-AS1, AUNIP, C12orf76, TTLL9, DNAJC12, TET1, SPC25, SSX1, MPP1, MIIP, TTTY11, CRYBA4, ABRAXAS1, HK1, RBP5, RHD, DSCR4, BRCA1,
ALDH1A2, NPHS1, NEU2, LINC01555, PYCR2, ALDOC, FBXL9P, LINC00593, FCGR3B, UBXN10, ZNF77, EIF1B, TAS2R40, CHIT1, TAAR8, STAR, CES5A, HJV, CR1L, ESS2, ZNF204P, PCSK4, C10orf71, POT1, PDE4DIP,
GPX5, ATP5PO, NUP62CL, MYLK3, RHAG, USP20, TTC32, MTHFD1L, UBAC1, EPRS1, BLVRB, H4C8, LOC648691, TMEM120B, KCNH2, EIF1, GNB1L, TSLIG3C, HTR1B, SESN2, RHCE, H3C4, IGF1, ASAP3, ZKSCAN3,
BBS4, PPDPFL, FAM89A, LYRM9, SEC14L3, SCN10A, LIAS, LOC100507291, SLCO1C1, NBAS, ADAM5, AURKC, IL23R, COLGALT2, ANP32B, KIF2C, KRT79, CRKL, TBX1, SYT5, SAGE1, BBLN, TNPO3, CFAP161, HEMGN,
PRICKLE3, VARS1, GRIK1, LOC151174, OR5AK4P, CASP16P, MAPRE3, CPLANE2, RFESD, H1-2, FBXO6, NARF, POLR1H, H2AC17, PLCL1, LMBR1L, ZDHHC19, DMRTB1, GYPB, SLC30A10, SLC5A5, OR51B2, TMEM209, PTH2, XPO5,
EPHX2, ADAMTSL4, PRIMPOL, UNC13D, EIF2B3, PPP2R5C, AGAP11, GRID1, MMADHC, CPZ, TSSK2, ING3, KLC4, C10orf95, LOC100506014, GAS2L2, CDC14A, ASH2L, RILP, PNMA3, LOC100507277, LOC284661, CRX, GYPA, LVRN,
SCAND2P, FAM78A, LOC81691, TAF12, SPO11, CLIC2, LSM2, ANAPC16, LOC100506374, DEPDC4, ASIC5, PRKCB, ASNS, STAT3, TRAV21, CDC25C, ZNF442, MED8, TBC1D22B, DDIT4, BTNL9, SMYD3, FADS1, BCL2L12, SLC4A5,
CTH, CISH, CETN1, DHRS11, FGF13, AARS1, TATDN3, FBXW4P1, CYP2R1, SNAP29, LOC100506122, LZTR1, SPAG6, NOSTRIN, GYPE, BEX4, GABRG1, PKLR, FGF17, PRDM11, CACNA1I, THAP7, LOC100652824, RAB27A, KLHDC8B,
GATAD1, MARS1, ACTL7A, COX7A2L, TEX13A, UROD, H2BC12, WSCD2, H3C2, SLC2A4, BLTP3A, TMUB1, ANKRD13C-DT, MEIOB, PAGE1, ACRBP, STRIP2, ECI1, ALAS2, TMEM135, AHSP, GIPR, HHEX, TADA3, PIGP,
SSX5, TSKS, OR10J1, LOC339807, SH3GL3, GOLGA2, SUGT1P1, ST3GAL2, DYNLT2, ESYT1, PABPC1L2B, OPLAH, HDDC2, DCTN2, MED15, PRKAR2B, SF3A3, NR6A1, VAPA, MBD3L1, INSRR, DLD, MAGEB1, DCHS2, MS4A4A,
FAM9B, WARS1, FBXL12, INHBC, PAX5, CENPT, SMIM29, CFAP298, COX5A, PYCR1, H4C5, TRMT2A, SLC25A42, NLGN3, PICALM, TSGA13, PCTP, CZIB, PRKAR2A, HAPLN2, ZNF717, SARS1, SPATA31H1, BCAN, GPR75,
SOCS2, SPTA1, ASB10, MUS81, DMXL2, PWRN2, SCARNA2, METTL5, ATP6V1F, CASP9, TRNAU1AP, RDM1, HAMP, ACVR2B, PRDM10-DT, SYNGR3, H2BC10, HBQ1, AQP10, ULBP1, CARS1, FH, ABO, H2AP, PKMYT1,
DNASE1L2, RENBP, PIM1, LOC100507670, SEPTIN8, FLJ32955, SIX5, FAAP20, DDIT3, VENTX, ASIC4, OR12D3, ACOT13, DUS4L, H2BC6, NUDT4, HBG2, GML, CHRND, LMNTD1, CRADD, JARID2-AS1, SYCP2L, CRY2, DIPK2B,
NHLH1, ACSBG1, HBBP1, TIMM17B, DCP2, TBR1, ATP2A1, AKAP19, C6orf163, NDUFS7, ANGPT4, MYBPC3, ACTMAP, WDTC1, ICAM4, SLC6A9, MAD2L2, TENM1, LOC731424, NAA11, MAGEC3, FAM81B, HAT1, RASGRP4, CIMAP1D,
MOV10, CPAMD8, LETMD1, HMGCL, INTS11, SNHG1, ATP2A3, CDT1, BPIFA1, B3GALT1, C6orf136, ELP4, ANKRD33, GPR68, ABL1, COMT, C1orf159, TRIB3, ADAM6, ABCA8, DSCR10, POLD1, RBM41, GARS1, ABCC13,
DNAJC9-AS1, NT5M, SLIRP-OT1, LOC643201, RNF181, SLC31A1, ZSCAN9, GATA1, MORN4, SLC17A7, MAGEB4, LINC00421, BCL6B, APOC1, ARRDC1-AS1, BCL2L13, ABCB8, MAG, TM6SF1, LY6G6E, NFE2, GOT1, LYG2, LOC100507443, ORC3,
G6PC2, ZNF496, ST3GAL3, ARHGEF25, LOC388942, USP48, CFAP210, GLOD5, GAGE1, TNR, TFR2, PRAMEF11, GLRX2, TEX11, RUSF1, PITHD1, KEL, ZBTB17, LOC729506, SOHLH1, GABRG3, MRAP2, KRTAP3-2, MYL4, DYNC2I1,
CASS4, SMYD1, ACSS2, P2RY4, H2BC8, DMRTA1, SYNDIG1L, BOLL, UFD1, SLC39A3, MRGPRX4, PCYT2, TTC41P, MOCS1, YWHAH-AS1, LEPR, PROCA1, NBR2, PPP2R5A, EXOC6, LOC441666, OVOL3, TSSK3, SOSTDC1, ARHGEF38,
LMNTD2, TRPV3, SEC13, PTGDR2, KLF1, PTGER1, FMR1NB, FBXO24, IL18RAP, PNMT, GFOD3P, CFAP53, PIP4P2, OTP, ASCC1, STAT5A, DNAH3, LINC00173, PPOX, WDR64, TMEM74B, SLC25A41, SLC10A1, STKLD1, HPYR1,
METTL25B, PGR, ADIPOQ, DNAJC7, KASH5, ISL2, VWDE, IL19, FLOT2, DES, DRC1, OARD1, TIMM44, PAGE4, LMX1A, MKRN2, ZNF775, ELP6, GUCA1B, TAS2R1, LECT2, SCN4A, AQP9, LOC100130964, HSDL1,
PRIM1, PNCK, EPB41, TUBB1, LEP, XPC, MECR, PDE11A, NUDT17, ARRDC4, BPIFB6, NUCB1, CCDC22, ADGRV1, MYO18B, EDDM3A, OSBPL9, C20orf202, TRHR, GYPC, MS4A2, TBXA2R, LOC285423, BBS12, ZFAND3,
MAEL, NCR2, EMID1, NPAS1, ATP1B2, KLHL40, WBP2, ADGRG3, LINC03122, ALOX12, CA1, H2BC21, CCL8, ITGB3BP, CAV3, SLC6A13, MAGEA8, NUB1, ERAL1, KLHDC7B, AAAS, LOC100507513, KCTD7, XRRA1, CFH,
GOSR2, NATD1, ZFYVE28, TMEM190, KRT12, PPIL6, USP15, VPS13D, POM121L12, GFI1B, CLEC3A, TYMSOS, CA7, GPR3, LOC100506403, C6orf52, BMX, STMP1, OR8G2P, LILRB2, SAMSN1, TAL1, MGC27382, ARL8B, EML2,
MS4A3, LTBP4, SNHG32, ATP5MC3, EDARADD, COL6A5, FUT1, TSPEAR, C19orf47, HTR1F, LRIF1, CCL13, AP2A1, TRIM27, ERVFRD-1, DAOA, OR10H3, INHBE, DCAF4L2, CIMAP1A, UMODL1-AS1, AKNA, LOC151484, GORASP1, TUSC7,
HNRNPF, THRSP, CARD9, RPL14, WDR45, MTO1, PARS2, GGT7, CXCL11, TENT5D, CD69, DOCK8-AS1, AGBL3, H2BC9, ENTHD1, TNNI3, TRIT1, PGPEP1, ATG10, LINC00293, CCDC61, STXBP5, XAB2, PROP1, SPAM1,
CCNDBP1, ACTRT2, ELK1, OTUD5, SV2B, HOXB4, ZNF282

Low expression (190):
ZRANB1, TRIM26, ARMH3, SLC9A7, AKAP13, PRSS35, LOC100505912, ZNF148, MYG1, LOC100506331, ARPC2, UBE2C, PPFIBP1, STAG1, ZDHHC20, APMAP, OSBPL11, PLPP5, QTRT2, PLPP1, LIPA, CALM1, GPATCH2, VPS4B, SLC44A1,
TRMT6, MALT1, MAP3K2, ZBED3, ABRACL, PCNX1, ARB2A, SLC22A1, PBX3, ZIM3, PIK3R4, DDX47, UBTD2, FAHD1, USP13, LRRC1, RLN2, NPTN, PGM1, HLA-A, PDP1, MEF2A, RETREG2, BRMS1L, DNAJC13,
ANXA2P3, KIAA0930, TMCC1, DOP1B, C12orf75, ATG14, ATRX, UTP20, SPOPL, SLC25A44, KAT14, TRAV10, HIF1AN, KANSL1L, TOB2, GNB5, GDAP1, MRPL43, ZNF827, BAG5, PEX39, JKAMP, ZHX2, SPIN1, SOX4,
SH3RF2, GARIN1A, HLA-B, PAK1, SLC39A6, MTMR7, HIF1A, HPSE, DENND11, PKD2, HLA-C, FMR1, TTPAL, PRDM10, PNOC, ZNF417, HLA-F, PGAP1, KPNA3, CAMK2D, CKAP4, PCSK7, SPTAN1, BMPR2, USF3,
HACL2, MFSD2A, PDE6D, AADAT, ZBTB1, VEZF1, LAMP1, OLIG3, MAP2K3, LAMC1, DBR1, AGFG1, PAWR, RBMS1, TRIO, CNOT9, TMEM14A, PFN2, TTPA, C2orf69, HSPH1, PHAX, NTN1, UBL3, TFAP2B,
MGAM, CRYBG3, PPP4R2, RHBDF2, TBC1D9, AREL1, CD2, GSK3B, FAM91A1, IFT54, RBM25, SOCS4, PAM, TIGAR, CDON, ZNF362, LPP, ZFAND5, WWP1, ARMC8, ALDH3A2, ZSCAN16, IAH1, SOCS5, BPNT2,
BTBD7, LOC100129550, NOP2, NOX4, FBXL3, DYRK2, FTO, MAP3K14, SLC30A7, CRYBB2, PEX13, LOC253044, TUBG2, ABR, MBD5, OCIAD2, ACBD5, ALG1, RPE, IFIT5, DERA, PPRC1, ZNF875, FASTKD2, CCL28,
TRIP11, FBXO33, TTC39C, NIN, SNRPB2, ELK4, HAS3, LRRFIP1, ATXN1L, BIK, PPP3CA, CLN5, ZMYND11, TANC1, NOTCH2
